Organism: Mus musculus
Source: Enrichr library ChEA 2022
Set type: target genes near binding peaks of a transcription factor in ChIP experiments
Resource: https://maayanlab.cloud/chea3/

Genes (593):
B3gat3, Bag6, Bbip1, Bbs10, Best1, Bhlhe41, Bivm, Blnk, Bnip3, Brd7, Bscl2, Btaf1, Btg1, Btg2, Btrc, Bzw1, Cab39, Cacfd1, Calhm2, Calr, Cand1, Capn1, Capza1, Casp8, Cbln3,
Ccdc106, Ccdc15, Ccdc86, Ccdc88b, Ccdc93, Ccl3, Ccnt2, Cct6b, Cd53, Cdadc1, Cdc37l1, Cdca2, Cdca5, Cdk15, Cdk18, Cdv3, Cep290, Cep55, Cep63, Cep76, Cept1, Cfl1, Cflar, Chd1, Chd9,
Chmp1b, Chmp7, Chuk, Ciapin1, Ciz1, Clasp1, Clic1, Clk1, Clmp, Cmtm3, Cnnm2, Cnnm3, Cnot1, Cnot11, Cnot2, Cnot3, Coa5, Copb2, Cops5, Coq4, Coq9, Cox15, Cpeb3, Cpne2, Cpsf6,
Cpsf7, Crlf3, Cryl1, Csde1, Csf2ra, Csnk1a1, Csnk2b, Cspp1, Cstf2, Ctdp1, Ctdsp2, Ctsb, Ctsh, Cuedc2, Cutc, Cxcr4, Cxcr5, Cxxc1, Cyb561d1, Cyb5r1, Cyb5r4, Dand5, Dbr1, Dclre1a, Ddah2,
Ddb1, Ddx31, Ddx39b, Ddx59, Ddx6, Dhps, Dhrs11, Dnajc13, Dnajc4, Dolk, Dpagt1, Dph5, Dpm2, Dpysl2, Dram2, Dstyk, Dusp5, Dusp6, Dusp7, Dync1li2, Dyrk2, Dyrk3, Eea1, Eef1a1, Eef1g,
Eeig2, Ehbp1l1, Ehmt2, Eif3a, Eif5b, Elk4, Eml3, Epg5, Epn1, Eral1, Ergic2, Erlin1, Ermp1, Esrra, Evi2b, Extl2, Extl3, Eya1, Fads3, Fam168b, Fam72a, Fam78a, Farsa, Fau, Fbxl15,
Fbxo38, Fbxw4, Fdft1, Fech, Fen1, Fermt3, Fibp, Fiz1, Fkbp2, Fli1, Flot1, Fnbp1, Fndc8, Foxred1, Frat1, Fth1, Fzd7, Gadd45gip1, Galnt4, Ggnbp2, Gle1, Glipr1, Gls, Gmpr2, Gnai3,
Gnaq, Gng3, Gns, Got1, Got2, Gpam, Gpank1, Gpr137, Gpsm3, Gramd1b, Grpel2, Gsto1, Gtf2h4, Gtf3c4, Heatr6, Hibch, Hif1an, Hinfp, Hipk1, Hmbox1, Hmga2, Hmgxb3, Hnrnpul2, Hook2, Hps6,
Hspa8, Hspd1, Hspe1, Hyls1, Hyou1, Ibtk, Ier2, Ier3, Ier3ip1, Ier5, Ift46, Ikbke, Il10ra, Imp4, Incenp, Insig2, Ints6, Ints9, Itfg1, Jak2, Junb, Kansl3, Kat5, Katnb1, Kazald1,
Kctd18, Kctd9, Kdsr, Khnyn, Kif11, Kif21b, Klf9, Klhl12, Kpna3, Lactb2, Lamtor5, Lats2, Ldb1, Ldlrad4, Lemd3, Leng8, Leng9, Lig3, Lipa, Lman2, Lrif1, Lrig2, Lsm2, Lst1, Ltbp3,
Lyl1, Lypla1, Magi3, Malt1, Man1a2, Man2b1, Map3k11, Mark2, Mbd2, Mdc1, Mdm2, Mdm4, Med21, Mex3c, Mfsd6, Mitd1, Mn1, Mob4, Mon2, Morf4l1, Mpeg1, Mphosph8, Mppe1, Mrm1, Mrpl16,
Mrpl30, Mrpl42, Mrpl49, Mrps35, Mms19, Ms4a7, Msantd2, Msh5, Msl2, Msra, Mta2, Mtmr9, Mus81, Mxi1, Myadm, Myo18a, Naa40, Nab1, Nabp1, Nae1, Naif1, Ncapd3, Ncoa2, Nedd4, Nelfe,
Neu1, Neurl3, Nf1, Nfatc1, Nfkb2, Nfkbil1, Nfrkb, Nhlrc2, Nif3l1, Nlk, Nln, Nlrx1, Nmnat3, Nmrk1, Notch2, Notch4, Sf1, Nras, Nrm, Nt5c2, Ntmt1, Nuak2, Nucks1, Nudt21, Nudt22,
Nudt4, Nup107, Nup188, Nup214, Nxf1, Odf2, Ogfod1, Ormdl1, Osbp, Osbpl8, Ostf1, Otub1, Pacs1, Pafah1b2, Parp3, Parp4, Patl1, Pbx2, Pcsk7, Pdcd4, Pgam1, Phf12, Phip, Phkb, Phtf1,
Pias2, Pigs, Pip5k1b, Plekhb2, Plscr1, Plxnc1, Pms1, Poc1b, Poldip2, Pomt1, Ppfibp1, Ppil3, Ppm1h, Ppp1r12a, Ppp1r12c, Ppp2r5b, Ppp6r1, Ppt2, Prdx2, Prdx5, Prkg1, Prpf31, Prpf38b, Prrc2a, Prrt1,
Psmb8, Psmg2, Pspc1, Ptar1, Pten, Ptges2, Ptk2b, Ptpn18, Ptpn2, Rab11fip2, Rab1b, Rab3il1, Rad23a, Rad54l2, Ralb, Ranbp6, Rap1b, Rasa2, Rassf3, Rassf5, Rb1cc1, Rbfa, Rbl2, Rbm15, Rcn1,
Rdh10, Rdh13, Rela, Rexo4, Rfx3, Rnaseh2b, Rnf149, Rnf214, Rnf5, Rnf7, Rnls, Rnpc3, Rom1, Rpl23a, Rpl28, Rpl29, Rpl31, Rpl7, Rpl7a, Rps25, Rps5, Rps9, Rrp9, Rsbn1, Rspry1,
Rtn3, S1pr1, Sac3d1, Sacs, Sap18, Sart1, Satb2, Scyl1, Sdf2, Sdhaf2, Sema4c, Set, Setdb2, Sf3b1, Sfr1, Sgk3, Sgms1, Sh3pxd2a, Shoc2, Sidt2, Sipa1, Ska3, Slc15a3, Slc16a1, Slc17a5,
Slc25a25, Slc25a28, Slc26a2, Slc30a7, Slc35e3, Slc35f5, Slc37a2, Slc39a10, Slc3a2, Slc67a2, Smad4, Smad7, Smarca2, Smndc1, Snrpe, Snx14, Snx15, Snx20, Spryd7, Sptan1, Srgap2, St6galnac6, St7, Stag1, Stambpl1,
Stip1, Stk17b, Strip1, Stt3a, Sufu, Sumo1, Surf4, Suz12, Syvn1, Tada2a, Taf13, Taf6, Tbc1d13, Tbc1d15, Tbc1d8, Tbk1, Tcea1, Tcf4, Tcf7l2, Tefm, Tex264, Tex30, Tgfbrap1, Thap2, Tinf2,
Tjp2, Tle4, Tm9sf3, Tmbim4, Tmem131, Tmem132a, Tmem150b, Tmem179b, Tmem183a, Tmem19, Tmem223, Tmem237, Tmem258, Tmem70, Tmem97, Tmtc3, Tnfaip1, Tnfrsf11a, Tnks2, Tnpo2, Topbp1, Tor1a, Tor1b, Tpp2, Tram2,
Trappc4, Trim28, Trim33, Trim8, Trmt112, Trub2, Tsc1, Tsga10, Tsn, Ttc9c, Ttf1, Tubb6, Txndc9, Txnl1, Txnl4a, Tyw5, U2af2, Uba5, Ubash3b, Ube2n, Ube2s, Ube2w, Ube4a, Ubtd1, Ubxn1,
Ubxn4, Uhrf2, Unc50, Usb1, Usp15, Usp20, Utp6, Uxs1, Vars2, Vav3, Vcpip1, Vegfb, Vma12, Vma22, Vps26b, Vps37c, Vps4b, Vps51, Vti1a, Wbp1, Wdfy2, Wdr47, Wdr5, Wdr74, Wdr77,
Wdr82, Whr1, Wsb1, Rad51, Zbtb12, Zbtb38, Zbtb44, Zcchc2, Zdhhc12, Zdhhc17, Zdhhc6, Zfand5, Zfc3h1, Zfp91, Zfpl1, Zfyve27, Zmym2, Znhit2

Gene set: ASXL1 24218140 ChIP-Seq BMDM Mouse
Study: PMID:24218140
